Organism: Gallus gallus
Source: Gene Ontology annotations
Aspect: molecular function
Evidence codes: IBA biological aspect of ancestor; IEA electronic annotation; ISS sequence or structural similarity

Genes annotated directly (2):
- INPP5K (inositol polyphosphate-5-phosphatase K): enables, IBA; IEA
- MINPP1 (multiple inositol-polyphosphate phosphatase 1): enables, IEA; ISS

Further genes annotated to more specific terms (2):
- BPNT1 (3'(2'), 5'-bisphosphate nucleotidase 1)
- INPP1 (inositol polyphosphate-1-phosphatase)

GO term: inositol bisphosphate phosphatase activity
Catalysis of the reaction: myo-inositol bisphosphate + H2O = myo-inositol phosphate + phosphate.
Identifier: GO:0016312
Parent terms: is a inositol phosphate phosphatase activity
Child terms with annotated genes: inositol-1,4-bisphosphate 1-phosphatase activity (2)
